Organism: Caenorhabditis elegans
Source: WormBase phenotype annotations

Genes whose perturbation gives this phenotype (47):
- del-6 (Amiloride-sensitive sodium channel): (RNAi) WBPaper00004883
- lgc-26 (Acetylcholine receptor-like protein cup-4): (RNAi) WBPaper00025238
- sec-5 (Exocyst complex component 2): (RNAi) WBPaper00004883
- rab-5 (small monomeric GTPase): (allele) WBPaper00062455
- par-3 (PDZ domain-containing protein;Partitioning defective protein 3): (RNAi) WBPaper00030951
- hsf-1 (Heat shock transcription factor hsf-1): (RNAi) WBPaper00035154
- cdc-42 (Cell division control protein 42 homolog): (RNAi) WBPaper00030951
- unc-13 (Phorbol ester/diacylglycerol-binding protein unc-13;Protein kinase C): (allele) WBPaper00030754
- acaa-2 (3-ketoacyl-CoA thiolase, mitochondrial): (RNAi) WBPaper00006051
- par-6 (Partitioning defective protein 6): (RNAi) WBPaper00030951
- cup-9: (allele) WBPaper00004883
- vps-34 (Phosphatidylinositol 3-kinase catalytic subunit type 3): (RNAi) WBPaper00004883
- mtm-9 (Myotubularin-related protein 9): (allele) WBPaper00004883; (RNAi) WBPaper00006051; (RNAi) WBPaper00006306
- Y67D8C.24: (allele) WBPaper00004883; (allele) WBPaper00029172
- unc-108 (Ras-related protein Rab-2): (RNAi) WBPaper00031498
- sec-8 (Exocyst complex component 4): (RNAi) WBPaper00004883
- dyn-1 (Dynamin): (allele) WBPaper00004883
- cup-4 (Acetylcholine receptor-like protein cup-4): (allele) WBPaper00004883; (RNAi) WBPaper00025238
- aexr-2 (G-protein coupled receptors family 1 profile domain-containing protein): (allele) WBPaper00004883
- Y67D8C.25: (allele) WBPaper00004883; (allele) WBPaper00029172
- daf-16 (Forkhead box protein O): (RNAi) WBPaper00035154
- vps-45 (Vacuolar protein sorting-associated protein 45): (allele) WBPaper00029049
- eea-1 (FYVE-type domain-containing protein): (RNAi) WBPaper00028279
- R13A5.15 (Serpentine receptor class gamma): (RNAi) WBPaper00004883; (RNAi) WBPaper00004655
- mtm-6 (Phosphatidylinositol-3,5-bisphosphate 3-phosphatase MTMR6;phosphatidylinositol-3,5-bisphosphate 3-phosphatase): (allele) WBPaper00004883; (RNAi) WBPaper00006051; (RNAi) WBPaper00006306
- cup-1: (allele) WBPaper00004883
- F53A2.9 (F-box associated domain-containing protein): (RNAi) WBPaper00006051
- vps-18 (Vacuolar protein sorting-associated protein 18 homolog): (allele) WBPaper00032272
- 21ur-15445 (ncRNA): (allele) WBPaper00029049
- cup-11: (allele) WBPaper00004883
- mca-3 (Calcium-transporting ATPase): (allele) WBPaper00004883; (allele) WBPaper00029172; (RNAi) WBPaper00029172
- ceh-34 (Homeobox protein ceh-34): (allele) WBPaper00036106
- vps-54 (Vacuolar protein sorting-associated protein 54): (RNAi) WBPaper00004883
- mtm-3 (Phosphatidylinositol-3,5-bisphosphate 3-phosphatase MTMR3): (RNAi) WBPaper00006051
- clh-5 (Chloride channel protein): (RNAi) WBPaper00004883
- gid-7 (CTLH domain-containing protein;WD_REPEATS_REGION domain-containing protein): (RNAi) WBPaper00006051
- rme-1 (Dynamin-type G domain-containing protein): (RNAi) WBPaper00004883; (RNAi) WBPaper00004718
- Y67D8C.26: (allele) WBPaper00004883; (allele) WBPaper00029172
- C02C6.16: (allele) WBPaper00004883
- wdfy-2 (WD repeat and FYVE domain-containing protein 2): (RNAi) WBPaper00028279
- cup-3: (allele) WBPaper00004883
- cup-2 (Derlin-1): (allele) WBPaper00004883; (RNAi) WBPaper00033458
- cup-8: (allele) WBPaper00004883
- rabs-5 (FYVE-type domain-containing protein): (allele) WBPaper00029049
- unc-31 (Calcium-dependent secretion activator): (allele) WBPaper00030754
- cup-5 (Polycystin cation channel PKD1/PKD2 domain-containing protein): (RNAi) WBPaper00004883; (RNAi) WBPaper00004655
- rme-4 (UDENN domain-containing protein): (allele) WBPaper00031614

Phenotype: coelomocyte endocytosis defective
Fluid-phase endocytosis by coelomocytes is less frequent or efficient compared to control.
Identifier: WBPhenotype:0001426
Parent terms: is a endocytic transport defect; is a coelomocyte physiology variant
